# Nuclear pore: transport

Organism: Caenorhabditis elegans
Source: WormCat

Genes (8):
C02B10.4, aly-2, ima-2, xpo-2, npp-9, Y69A2AR.16, samp-1, rae-1
